Organism: Mus musculus
Source: miEAA, GO Annotations indirect mature

microRNAs (14):
mmu-miR-133a-3p, mmu-miR-15a-5p, mmu-miR-18a-5p, mmu-miR-1a-3p, mmu-miR-29a-3p, mmu-miR-29b-3p, mmu-miR-3065-5p, mmu-miR-3090-5p, mmu-miR-329-3p, mmu-miR-346-3p, mmu-miR-362-3p, mmu-miR-362-5p, mmu-miR-466i-3p, mmu-miR-494-3p

microRNA set: muscle hypertrophy (GO:0014896)
